PMC8282271-ACEL-20-e13362-s003.docx-5-CHUK CHUK
Homo sapiens, Enrichr library Rummagene kinases

Study: PMC8282271
Set type: gene sets mined from supplementary tables of open-access papers
Resource: https://rummagene.com/

Genes (37):
GCG, EGFR, DRD2, HTR3B, CRTC2, HTR2A, DRD1, HTR3A, CLSTN1, GLP1R, HTR2C, HTR1A, HRAS, HTR1F, GSK3B, CRTC3, HTR1B, CREB1, CR1, CRTC1, EGF, FOS, CREB3, DRD3, EIF4EBP1,
CREB5, GRIK5, GNRH1, GNRHR, DRD5, DRD4, HTR2B, CR1L, GRB2, HTR1D, CLU, CRK
